Structure: esophagus lamina propria
Species: Mus musculus
Database: Alliance of Genome Resources curated wild-type expression
Identifier: EMAPA:26987
Parent terms: is a alimentary system lamina propria; part of esophagus mucosa
Aspect: anatomical structure

Genes expressed here (4):
- Mmp17 (matrix metallopeptidase 17): (TS28, knock-in reporter)
- Ctnna1 (catenin alpha 1): (TS28, immunohistochemistry) PMID:8821035
- Axl (AXL receptor tyrosine kinase): (TS28, knock-in reporter)
- Ctnnb1 (catenin beta 1): (TS28, immunohistochemistry) PMID:8821035
